# meiotic spindle midzone (GO:1990385)

Organism: Mus musculus
Source: miEAA, GO Annotations indirect mature

microRNAs (1):
- mmu-miR-301b-3p
